Disease: hyperphosphatasia with impaired intellectual development syndrome 3
Species: Danio rerio
Database: Alliance of Genome Resources disease annotations
Description: A hyperphosphatasia with impaired intellectual development syndrome that has material basis in homozygous or compound heterozygous mutation in the PGAP2 gene on chromosome 11p15.
Identifier: DOID:0070435
Synonyms: GLYCOSYLPHOSPHATIDYLINOSITOL BIOSYNTHESIS DEFECT 8; GPIBD8; HPMRS3; HYPERPHOSPHATASIA WITH INTELLECTUAL DISABILITY SYNDROME 3; Hyperphosphatasia with Mental Retardation Syndrome 3; MENTAL RETARDATION, AUTOSOMAL RECESSIVE 17
Parent terms: is a hyperphosphatasia with impaired intellectual development syndrome
Evidence codes: IEA electronic annotation

Associated genes (1):
- pgap2 (post-GPI attachment to proteins 2): implicated via orthology, IEA based on PGAP2 (Hsa)
